Gene list: PMC10363146-41598 2023 38681 MOESM1 ESM.pdf-401-NR4A3 NR4A3
Species: Homo sapiens
Database: Enrichr library Rummagene transcription factors
Study: PMC10363146
Set type: gene sets mined from supplementary tables of open-access papers
Resource: https://rummagene.com/

Genes (21):
CHEK2, DHRS9, DPAGT1, FCF1, FUBP1, GMFB, HDHD5, ISCA2, LAMA1, NAA38, NPPB, PCCB, PCDHGA3, RET, RRP8, SEC13, SPECC1, STXBP4, VAPA, VIPAS39, ZNF25
